Phospholipase C-mediated cascade; FGFR4
Rattus norvegicus, Reactome, Enrichment Map gene sets

Identifier: R-RNO-5654228.1
Note: members projected from human orthologs

Genes (15):
- Fgf2 (fibroblast growth factor 2)
- Fgf6 (fibroblast growth factor 6)
- Fgf17 (fibroblast growth factor 17)
- Fgf16 (fibroblast growth factor 16)
- Fgf9 (fibroblast growth factor 9)
- Klb (klotho beta)
- Fgf1 (fibroblast growth factor 1)
- Fgf8 (fibroblast growth factor 8)
- Fgfr4 (fibroblast growth factor receptor 4)
- Fgf20 (fibroblast growth factor 20)
- Plcg1 (phospholipase C, gamma 1)
- Fgf23 (fibroblast growth factor 23)
- Fgf18 (fibroblast growth factor 18)
- Fgf19 (fibroblast growth factor 19)
- Fgf4 (fibroblast growth factor 4)
